Organism: Homo sapiens
Source: singleCellBase
Tissue: Colon

Markers, PMID 31348891 (40):
- GCG (glucagon)
- TNNI1 (troponin I1, slow skeletal type)
- AZGP1 (alpha-2-glycoprotein 1, zinc-binding)
- OGDHL (oxoglutarate dehydrogenase L)
- TFF1 (trefoil factor 1)
- BMX (BMX non-receptor tyrosine kinase)
- GFI1B (growth factor independent 1B transcriptional repressor)
- GPR153 (G protein-coupled receptor 153)
- HTR3C (5-hydroxytryptamine receptor 3C)
- FEV (FEV transcription factor, ETS family member)
- TBX10 (T-box transcription factor 10)
- S100P (S100 calcium binding protein P)
- SH2D7 (SH2 domain containing 7)
- NCMAP (non-compact myelin associated protein)
- FFAR4 (free fatty acid receptor 4)
- TAS1R3 (taste 1 receptor member 3)
- B4GALNT4 (beta-1,4-N-acetyl-galactosaminyltransferase 4)
- FAM177B (family with sequence similarity 177 member B)
- KRT18 (keratin 18)
- CRYBA2 (crystallin beta A2)
- VWA5B2 (von Willebrand factor A domain containing 5B2)
- HTR3E (5-hydroxytryptamine receptor 3E)
- TRPM5 (transient receptor potential cation channel subfamily M member 5)
- TFF3 (trefoil factor 3)
- SYTL5 (synaptotagmin like 5)
- AC093642.3
- SH2D6 (SH2 domain containing 6)
- RP11-363E7.4
- MUC2 (mucin 2, oligomeric mucus/gel-forming)
- SCGN (secretagogin, EF-hand calcium binding protein)
- CAMP (cathelicidin antimicrobial peptide)
- KREMEN2 (kringle containing transmembrane protein 2)
- POU2F3 (POU class 2 homeobox 3)
- GNG13 (G protein subunit gamma 13)
- LINC01022 (long independently transcribed non-coding RNA 1022)
- KRT8 (keratin 8)
- NKX2-2 (NK2 homeobox 2)
- SSTR2 (somatostatin receptor 2)
- HMX2 (H6 family homeobox 2)
- TPH1 (tryptophan hydroxylase 1)

Cell type: E.secretory, Colon
Papers: Intra-and Inter-cellular Rewiring of Human Colon during Uicerative Colitis
